Curated Gene Ontology annotations of one organism
Evidence codes: EXP inferred from experiment; ISS sequence or structural similarity

cytoplasm (cellular component, GO:0005737)
- ISU1 (Iron sulfur cluster assembly protein 1): located in, EXP PMID:18311129

nucleus (cellular component, GO:0005634)
- NFS1 (Cysteine desulfurase): located in, ISS

cysteine desulfurase activity (molecular function, GO:0031071)
- NFS1: enables, ISS

Organism: Trachipleistophora hominis
